Organism: Danio rerio
Source: ZFIN single-gene phenotypes, by affected structure or process (part 2 of 2)
Aspect: zebrafish anatomy

Genes whose perturbation gives this phenotype, continued:
- hps5: (malformed) hps5<m454/m454> (AB) ZDB-PUB-970210-10
- unm_tc327c: (melanosome spatial pattern) unm_tc327c<tc327c/tc327c> ZDB-PUB-970210-32; (area) unm_tc327c<tc327c> ZDB-PUB-060503-2
- niv: (aplastic) niv<tg229/tg229> ZDB-PUB-970210-5
- pgu: (condensed) pgu<m286/m286> (AB) ZDB-PUB-970210-22; (circular) pgu<m286/m286> (AB) ZDB-PUB-970210-22
- pk: (absent) pk<two19/two19> ZDB-PUB-130605-17
- unm_t30684: (position) unm_t30684<t30684> (TU) ZDB-PUB-060606-1
- ap3d1 (adaptor related protein complex 3 subunit delta 1): (decreased distribution) ap3d1<j1136i/j1136i> (AB) ZDB-PUB-220712-13
- unm_t31482: (decreased amount) unm_t31482<t31482> (TU) ZDB-PUB-060606-1
- psen2: (decreased amount) WT + MO2-psen2 ZDB-PUB-090706-9; (decreased amount) WT + MO1-psen2 ZDB-PUB-090706-9; (spatial pattern) WT + MO2-psen2 ZDB-PUB-090706-9
- unm_t30981: (spatial pattern) unm_t30981<t30981> (TU) ZDB-PUB-060606-1
- sox9b: (increased size) WT + MO2-sox9b + MO3-sox9b ZDB-PUB-050209-1
- way: (area) way<ta85c/ta85c> ZDB-PUB-060503-2; (area) way<ta85c/ta85c> ZDB-PUB-970210-34
- nkx2.4b: (increased amount) nkx2.4b<zd21Tg/zd21Tg> ZDB-PUB-200710-23
- unm_m192: (irregular spatial pattern) unm_m192<m192> (AB) ZDB-PUB-060503-2; (intensity) unm_m192<m192> (AB) ZDB-PUB-060503-2
- unm_th242b: (irregular spatial pattern) unm_th242b<th242b> ZDB-PUB-060503-2
- gja5b: (distributed) gja5b<dtk3/+>; gja5b<t1/+> ZDB-PUB-141224-9; (distributed) gja5b<dtk3/dtk3> ZDB-PUB-141224-9
- unm_tm97d: (irregular spatial pattern) unm_tm97d<tm97d> ZDB-PUB-060503-2; (irregular spatial pattern) unm_tm97d<tm97d/tm97d> ZDB-PUB-970210-9
- smarcc1a: (decreased amount) WT + MO4-smarcc1a + MO5-smarcc1a ZDB-PUB-230422-49; (decreased amount) smarcc1a<sk29/sk29> ZDB-PUB-230422-49
- unm_m731: (irregular spatial pattern) unm_m731<m731> (AB) ZDB-PUB-060503-2; (intensity) unm_m731<m731> (AB) ZDB-PUB-060503-2; (morphology) unm_m731<m731> (AB) ZDB-PUB-060503-2
- mchr2b: (melanosome localization decreased process quality) mchr2b<zf3415/zf3415> ZDB-PUB-201212-23; (melanosome dispersed) mchr2b<zf3415/zf3415> ZDB-PUB-201212-23; (cellular pigment accumulation increased process quality) mchr2b<zf3415/zf3415> ZDB-PUB-201212-23
- gart: (pigment granule decreased amount) gart<hi3526bTg/hi3526bTg> ZDB-PUB-090706-19
- copa: (melanosome absent) WT + MO1-copa ZDB-PUB-041008-8; (melanosome absent) copa<m456/m456> (AB) ZDB-PUB-041008-8
- hipk2: (decreased amount) w47Tg + MO2-hipk2 ZDB-PUB-110110-12; (decreased amount) w47Tg + MO1-hipk2 ZDB-PUB-110110-12
- bum: (morphology) bum<tg413/tg413> ZDB-PUB-970210-16; (quality) bum<tg413> ZDB-PUB-060503-2; (quality) bum<tm127d> ZDB-PUB-060503-2; 2 more
- unm_m324: (intensity) unm_m324<m324> (AB) ZDB-PUB-060503-2
- kle: (intensity) kle<t24734> (TU) ZDB-PUB-060503-2
- asip2b: (melanosome dispersed) WT + MO1-asip2b ZDB-PUB-150209-1
- tig: (irregular spatial pattern) tig<ta23/ta23> ZDB-PUB-060503-2; (mislocalised) tig<ta23/ta23> ZDB-PUB-970210-32
- unm_m741: (quality) unm_m741<m741> (AB) ZDB-PUB-060503-2
- ocrl: (decreased amount) AB/TL + MO2-ocrl ZDB-PUB-120111-34; (melanosome spatial pattern) WT + MO2-ocrl ZDB-PUB-130710-85; (decreased amount) AB/TL + MO3-ocrl ZDB-PUB-120111-34; 2 more
- atp6v1e1b: (malformed) atp6v1e1b<hi577aTg/hi577aTg> ZDB-PUB-081008-15; (decreased pigmentation) atp6v1e1b<hi577aTg/hi577aTg> ZDB-PUB-130213-6; (increased size) atp6v1e1b<hi577aTg/hi577aTg> ZDB-PUB-081008-15; 2 more
- roc: (area) roc<tc239d/tc239d> ZDB-PUB-970210-34; (area) roc<tc239d/tc239d> ZDB-PUB-060503-2
- drp: (area) drp<tr256> ZDB-PUB-060503-2; (melanosome spatial pattern) drp<tr256/tr256> ZDB-PUB-970210-32
- unm_tu227: (area) unm_tu227<tu227/tu227> ZDB-PUB-970210-34; (area) unm_tu227<tu227> ZDB-PUB-060503-2
- fbn3: (absent) AB + MO1-fbn2b ZDB-PUB-081001-6
- enz: (punctiform) enz<os18/os18> ZDB-PUB-080801-14; (decreased amount) enz<b431> (AB) ZDB-PUB-080801-14; (punctiform) enz<b431> (AB) ZDB-PUB-080801-14; 6 more
- itf: (irregular spatial pattern) itf<nt6> ZDB-PUB-060503-2
- nrg1: (increased amount) nrg1<z26/z26> ZDB-PUB-191201-2
- atoh7: (area) atoh7<th241/th241> ZDB-PUB-060503-2; (melanosome dispersed) atoh7<th241/th241> ZDB-PUB-110110-35; (melanosome spatial pattern) atoh7<th241/th241> ZDB-PUB-970210-32
- srt: (intensity) srt<m136> (AB) ZDB-PUB-060503-2
- unm_tg203b: (broken) unm_tg203b<tg203b/tg203b> ZDB-PUB-970210-32; (degenerate) unm_tg203b<tg203b/tg203b> ZDB-PUB-970210-32; (decreased amount) unm_tg203b<tg203b/tg203b> ZDB-PUB-970210-32; 2 more
- sah: (degenerate) sah<tq251e/tq251e> ZDB-PUB-970210-32; (low saturation) sah<tq251e/tq251e> ZDB-PUB-970210-32; (broken) sah<tq251e/tq251e> ZDB-PUB-970210-32; 2 more
- chsh: (quality) chsh<j129e1> ZDB-PUB-060503-2
- unm_tl17a: (area) unm_tl17a<tl17a/tl17a> ZDB-PUB-970210-29; (area) unm_tl17a<tl17a> ZDB-PUB-060503-2
- obs: (morphology) obs<to2b> ZDB-PUB-060503-2; (decreased size) obs<to2b/to2b> ZDB-PUB-970210-32
- qam: (intensity) qam<ta81/ta81> ZDB-PUB-060503-2; (irregular spatial pattern) qam<ta81/ta81> ZDB-PUB-060503-2; (spatial pattern) qam<ty41/ty41> ZDB-PUB-970210-32; 51 more
- noc3l: (spatial pattern) noc3l<hi1019Tg/hi1019Tg> ZDB-PUB-090106-2
- bmp5: (decreased amount) TU + MO2-bmp5 ZDB-PUB-161030-13
- unm_tv49a: (broken) unm_tv49a<tv49a/tv49a> ZDB-PUB-970210-32; (quality) unm_tv49a<tv49a> ZDB-PUB-060503-2; (decreased pigmentation) unm_tv49a<tv49a/tv49a> ZDB-PUB-970210-32; 2 more
- oca2: (melanosome decreased pigmentation) oca2<w77/w77> ZDB-PUB-140210-22; (melanosome immature) oca2<w77/w77> ZDB-PUB-140210-22; (melanosome decreased amount) oca2<w77/w77> ZDB-PUB-140210-22; 1 more
- cot: (low saturation) cot<tz264/tz264> ZDB-PUB-970210-32; (quality) cot<tv205b/tv205b> ZDB-PUB-060503-2; (decreased pigmentation) cot<tv205b/tv205b> ZDB-PUB-970210-32; 9 more
- fto: (mislocalised) AB/TL + MO1-fto ZDB-PUB-140415-24
- vps18: (quality) vps18<hi2499aTg> ZDB-PUB-060503-2; (decreased amount) vps18<hi2499aTg/hi2499aTg> ZDB-PUB-020521-9
- lef1: (decreased amount) WT + MO1-lef1 ZDB-PUB-051019-12
- pmela: (aggregated) pmela<th236a/th236a> ZDB-PUB-970210-32; (spatial pattern) pmela<th236a/th236a> ZDB-PUB-970210-32; (decreased size) pmela<th236a/th236a> ZDB-PUB-970210-32; 8 more
- mitfa: (absent) mitfa<w2/w2> ZDB-PUB-101222-6; (absent) mitfa<w2/w2> ZDB-PUB-150429-6; (decreased pigmentation) mitfa<z25/z25> ZDB-PUB-170302-2; 12 more
- frem2a: (quality) frem2a<ta90> ZDB-PUB-060503-2
- rpgrip1: (melanosome mislocalised) rpgrip1<fh314/fh314> ZDB-PUB-171206-7
- sel: (quality) sel<j108e1> ZDB-PUB-060503-2
- unm_m572: (morphology) unm_m572<m572> (AB) ZDB-PUB-060503-2
- srmh: (quality) srmh<j118e1> ZDB-PUB-060503-2
- nrarpa: (decreased amount) WT + MO1-nrarpa ZDB-PUB-051019-12
- atp6v0ca: (decreased amount) WT + MO1-atp6v0ca ZDB-PUB-070122-38; (quality) atp6v0ca<hi1207Tg> ZDB-PUB-060503-2; (punctate) WT + MO1-atp6v0ca ZDB-PUB-070122-38; 4 more
- unm_m164: (quality) unm_m164<m164> (AB) ZDB-PUB-060503-2
- unm_m279: (intensity) unm_m279<m279> (AB) ZDB-PUB-060503-2
- gmps: (pigment granule decreased amount) AB + MO1-gmps ZDB-PUB-090706-19
- unm_m417: (morphology) unm_m417<m417> (AB) ZDB-PUB-060503-2
- pkn2a: (decreased amount) WT + MO1-pkn2a ZDB-PUB-151109-1
- tdo: (low saturation) tdo<tv60a/tv60a> ZDB-PUB-970210-32; (morphology) tdo<th208> ZDB-PUB-060503-2; (decreased pigmentation) tdo<tp31/tp31> ZDB-PUB-970210-32; 70 more
- unm_m455: (quality) unm_m455<m455> (AB) ZDB-PUB-060503-2
- tuba8l3: (quality) tuba8l3<j115e1> ZDB-PUB-060503-2
- stas: (decreased size) stas<th274/th274> ZDB-PUB-970210-32; (central region decreased pigmentation) stas<th274/th274> ZDB-PUB-970210-32; (morphology) stas<tc21> ZDB-PUB-060503-2; 41 more
- uvrag: (decreased amount) TU + MO1-uvrag ZDB-PUB-180801-5
- ctbp2a (C-terminal binding protein 2a): (increased amount) w47Tg + MO3-ctbp2a ZDB-PUB-110110-12; (increased amount) w47Tg + MO4-ctbp2a ZDB-PUB-110110-12
- unm_tk234: (intensity) unm_tk234<tk234> ZDB-PUB-060503-2; (morphology) unm_tk234<tk234> ZDB-PUB-060503-2
- mac: (melanosome spatial pattern) mac<tj19e/tj19e> ZDB-PUB-970210-32; (area) mac<tj19e> ZDB-PUB-060503-2
- slc24a5: (unpigmented) slc24a5<b1/+> + TALEN1-slc24a5 ZDB-PUB-120830-9; (decreased pigmentation) slc24a5<b1/+> + TALEN1-slc24a5 ZDB-PUB-120830-9; (absent) slc24a5<b1/b1> ZDB-PUB-121019-41; 14 more
- nup88: (quality) nup88<sa2206/sa2206> (TL) ZDB-PUB-120207-1
- prdm1a: (degenerate) prdm1a<tp39/tp39> ZDB-PUB-970210-32; (decreased pigmentation) prdm1a<tp39/tp39> ZDB-PUB-970210-32; (low saturation) prdm1a<tp39/tp39> ZDB-PUB-970210-32; 4 more
- bls: (degenerate) bls<tg306/tg306> ZDB-PUB-970210-32; (decreased pigmentation) bls<tg306/tg306> ZDB-PUB-970210-32; (quality) bls<tg306> ZDB-PUB-060503-2; 2 more
- slc12a2: (area) slc12a2<tg414b/tg414b> ZDB-PUB-060503-2; (area) slc12a2<tg414b/tg414b> ZDB-PUB-970210-34
- galr1a: (shape) galr1a<t1npm/t1npm> ZDB-PUB-200108-6; (area density) galr1a<t14ae/t14ae> ZDB-PUB-200108-6; (area density) galr1a<t1npm/t1npm> ZDB-PUB-200108-6
- crhb: (melanosome aggregated) WT + MO1-crhb ZDB-PUB-110110-35
- supt5h: (decreased amount) supt5h<m806/m806> ZDB-PUB-110426-15; (decreased amount) WT + MO1-supt5h ZDB-PUB-100719-19
- ca14: (pigmentation decreased occurrence) ca14<zf3302/zf3302> ZDB-PUB-191112-8; (pigmentation decreased occurrence) WT + MO1-ca14 ZDB-PUB-191112-8
- igsf11: (quality) igsf11<utr15e1> ZDB-PUB-060503-2; (low saturation) igsf11<utr15e1/utr15e1> ZDB-PUB-080218-7; (irregular spatial pattern) igsf11<utr15e1/utr15e1> ZDB-PUB-080218-7; 1 more
- unm_m449: (intensity) unm_m449<m449> (AB) ZDB-PUB-060503-2; (irregular spatial pattern) unm_m449<m449> (AB) ZDB-PUB-060503-2
- ece2b: (decreased amount) ece2b<tno046/tno046> ZDB-PUB-140527-10; (shape) ece2b<mk204/mk204> (AB) ZDB-PUB-170210-3; (decreased amount) ece2b<mk204/mk204> (AB) ZDB-PUB-170210-3; 1 more
- copb1: (melanosome absent) copb1<tm285/tm285> ZDB-PUB-041008-8
- copb2: (melanosome absent) copb2<m341/m341> (AB) ZDB-PUB-041008-8
- asip1: (increased amount) asip1<iim08/iim08> ZDB-PUB-190308-8
- glw: (mislocalised) glw<b871/b871> ZDB-PUB-061227-7
- unm_m272: (morphology) unm_m272<m272> (AB) ZDB-PUB-060503-2
- unm_tz298: (quality) unm_tz298<tz298> ZDB-PUB-060503-2
- mmp17b: (spatial pattern) AB/TU + MO1-mmp17b ZDB-PUB-131112-3
- mdn1: (quality) mdn1<sa1349/sa1349> (TL) ZDB-PUB-120207-1
- atp6v0d1: (translucent) atp6v0d1<hi2188bTg/hi2188bTg> ZDB-PUB-081008-15; (structure) atp6v0d1<gw325/gw325> (AB) ZDB-PUB-081121-9; (degenerate) atp6v0d1<hi2188bTg/hi2188bTg> ZDB-PUB-130213-6; 5 more
- pcdh10a: (mislocalised) WT + MO1-pcdh10a ZDB-PUB-180401-3; (mislocalised) WT + MO2-pcdh10a ZDB-PUB-180401-3; (mislocalised) pcdh10a<co1000/co1000> ZDB-PUB-180401-3
- scube2 (signal peptide, CUB domain, EGF-like 2): (irregular spatial pattern) scube2<tm146c/tm146c> ZDB-PUB-060503-2; (morphology) scube2<ty97/ty97> ZDB-PUB-970210-13; (irregular spatial pattern) scube2<tm146c/tm146c> ZDB-PUB-970210-13; 1 more
- uns: (irregular spatial pattern) uns<tp212> ZDB-PUB-060503-2; (irregular spatial pattern) uns<tm142> ZDB-PUB-060503-2
- dtnbp1a: (Melanin decreased amount) dtnbp1a<ihb819/ihb819> ZDB-PUB-180118-13
- frks: (degenerate) frks<th35d/th35d> ZDB-PUB-970210-32; (decreased pigmentation) frks<th35d/th35d> ZDB-PUB-970210-32; (broken) frks<th35d/th35d> ZDB-PUB-970210-32; 2 more
- snap29: (Melanin decreased amount) snap29<sa13359/sa13359> ZDB-PUB-190206-10; (unpigmented) snap29<sa13359/sa13359> ZDB-PUB-190206-10
- unm_tg225: (intensity) unm_tg225<tg225> ZDB-PUB-060503-2
- wei: (morphology) wei<to11/to11> ZDB-PUB-060503-2; (broken) wei<to11/to11> ZDB-PUB-970210-32; (low saturation) wei<to11/to11> ZDB-PUB-970210-32; 2 more
- fad: (intensity) fad<tg14/tg14> ZDB-PUB-060503-2; (morphology) fad<tg14/tg14> ZDB-PUB-060503-2; (irregular spatial pattern) fad<tm63c/tm63c> ZDB-PUB-060503-2; 44 more
- unm_m382: (irregular spatial pattern) unm_m382<m382> (AB) ZDB-PUB-060503-2
- kcnj13: (membrane potential) kcnj13<db230/db230> ZDB-PUB-120215-11; (confluent with xanthophore) kcnj13<db230/db230> ZDB-PUB-140513-142; (spatial pattern) kcnj13<db230/db230> ZDB-PUB-120215-11
- med14: (morphology) med14<s231/s231> ZDB-PUB-151111-3
- unm_m418: (intensity) unm_m418<m418> (AB) ZDB-PUB-060503-2; (morphology) unm_m418<m418> (AB) ZDB-PUB-060503-2
- ahcy: (quality) ahcy<p14nb> ZDB-PUB-060503-2
- unm_m500: (irregular spatial pattern) unm_m500<m500> (AB) ZDB-PUB-060503-2
- miz: (circular) miz<m293/m293> (AB) ZDB-PUB-970210-22; (condensed) miz<m293/m293> (AB) ZDB-PUB-970210-22
- meox1 (mesenchyme homeobox 1): (mislocalised) meox1<tm26/tm26> ZDB-PUB-970210-32; (mislocalised) meox1<tm26/tm26> ZDB-PUB-070212-14; (decreased amount) meox1<tm26/tm26> ZDB-PUB-070212-14; 3 more
- unm_t30761: (decreased amount) unm_t30761<t30761> (TU) ZDB-PUB-060606-1
- ctr9 (CTR9 component of Paf1/RNA polymerase II complex): (absent) ctr9<zy13/zy13> ZDB-PUB-130118-3
- rnf41: (decreased amount) WT + MO1-rnf41 ZDB-PUB-110602-22
- unm_m464: (quality) unm_m464<m464> (AB) ZDB-PUB-060503-2
- uni: (morphology) uni<tn16> ZDB-PUB-060503-2; (decreased size) uni<tn16/tn16> ZDB-PUB-970210-32; (star shaped) uni<tn16/tn16> ZDB-PUB-970210-32; 1 more
- unm_te374b: (quality) unm_te374b<te374b> ZDB-PUB-060503-2; (degenerate) unm_te374b<te374b/te374b> ZDB-PUB-970210-32; (decreased pigmentation) unm_te374b<te374b/te374b> ZDB-PUB-970210-32; 2 more
- unm_t31418: (decreased amount) unm_t31418<t31418> (TU) ZDB-PUB-060606-1
- pio: (area) pio<tc276c/tc276c> ZDB-PUB-060503-2; (area) pio<tc276c/tc276c> ZDB-PUB-970210-32; (area) pio<tb202/tb202> ZDB-PUB-060503-2; 5 more
- trpm7: (colorless) trpm7<b508/b508> ZDB-PUB-050413-15; (morphology) trpm7<b722> ZDB-PUB-060503-2; (irregular spatial pattern) trpm7<b722> ZDB-PUB-060503-2; 24 more
- unm_m571: (intensity) unm_m571<m571> (AB) ZDB-PUB-060503-2
- irx1a: (melanosome increased distribution) WT + MO2-irx1a ZDB-PUB-060210-6; (melanosome increased distribution) WT + MO3-irx1a ZDB-PUB-060210-6
- unm_m287: (morphology) unm_m287<m287> (AB) ZDB-PUB-060503-2; (intensity) unm_m287<m287> (AB) ZDB-PUB-060503-2
- h2az2a: (decreased amount) h2az2a<zf3350/zf3350> ZDB-PUB-200227-2; (decreased amount) WT + MO1-h2az2a ZDB-PUB-200227-2; (decreased amount) w47Tg + MO1-h2az2a ZDB-PUB-200227-2; 1 more
- chd7: (decreased amount) TU + MO8-chd7 ZDB-PUB-160716-5; (spatial pattern) chd7<hsi3/+> ZDB-PUB-180418-60; (spatial pattern) chd7<hsi3/hsi3> ZDB-PUB-180418-60
- unm_tf241: (decreased pigmentation) unm_tf241<tf241/tf241> ZDB-PUB-970210-32; (morphology) unm_tf241<tf241> ZDB-PUB-060503-2; (broken) unm_tf241<tf241/tf241> ZDB-PUB-970210-32; 2 more
- pak1: (decreased amount) WT + MO2-pak1 ZDB-PUB-140516-11; (neural crest cell migration process quality) WT + MO2-pak1 ZDB-PUB-140516-11
- nkl: (unpigmented) nkl<tm40/tm40> ZDB-PUB-970210-32; (decreased pigmentation) nkl<tm40/tm40> ZDB-PUB-970210-32; (intensity) nkl<tm40> ZDB-PUB-060503-2
- unm_mh11: (decreased amount) unm_mh11<dmh11/dmh11> ZDB-PUB-170825-12
- pet: (low saturation) pet<tm65/tm65> ZDB-PUB-970210-32; (low saturation) pet<tm65/+> ZDB-PUB-970210-32; (cell projection decreased amount) pet<tm65/tm65> ZDB-PUB-970210-32; 5 more
- prq: (quality) prq<j126e2> ZDB-PUB-060503-2; (quality) prq<j126e1> ZDB-PUB-060503-2
- unm_m280: (morphology) unm_m280<m280> (AB) ZDB-PUB-060503-2
- edn3b: (shape) edn3b<mk203/mk203> (AB) ZDB-PUB-170210-3; (decreased pigmentation) edn3b<mk203/mk203> (AB) ZDB-PUB-170210-3; (decreased amount) edn3b<mk203/mk203> (AB) ZDB-PUB-170210-3
- unm_tc233b: (degenerate) unm_tc233b<tc233b/tc233b> ZDB-PUB-970210-32; (low saturation) unm_tc233b<tc233b/tc233b> ZDB-PUB-970210-32; (decreased pigmentation) unm_tc233b<tc233b/tc233b> ZDB-PUB-970210-32; 1 more
- tyrp1a: (melanosome decreased amount) tyrp1a<dtva6/dtva6> (TU) ZDB-PUB-140604-4; (shape) tyrp1a<dtva6/dtva6> (TU) ZDB-PUB-140604-4; (decreased amount) tyrp1a<dtva6/dtva6> (TU) ZDB-PUB-140604-4; 1 more
- cez: (quality) cez<utr17e1> ZDB-PUB-060503-2
- sf3b1 (splicing factor 3b, subunit 1): (absent) AB + MO2-sf3b1 ZDB-PUB-120510-6; (absent) sf3b1<b460/b460> ZDB-PUB-120510-6; (absent) AB + MO1-sf3b1 ZDB-PUB-120510-6; 1 more
- unm_b984: (spindle-shaped) unm_b984<b984/b984> ZDB-PUB-061227-7
- unm_ti201: (decreased amount) unm_ti201<ti201/ti201> ZDB-PUB-970210-32; (low saturation) unm_ti201<ti201/ti201> ZDB-PUB-970210-32; (irregular spatial pattern) unm_ti201<ti201> ZDB-PUB-060503-2; 4 more
- noto: (displaced to neural tube ventral surface) noto<tk241/tk241> ZDB-PUB-970210-32; (displaced to neural tube ventral surface) noto<tm229/tm229> ZDB-PUB-970210-32; (distended) noto<n1/n1> ZDB-PUB-150209-1
- atp6v1f (ATPase H+ transporting V1 subunit F): (malformed) atp6v1f<hi1988Tg/hi1988Tg> ZDB-PUB-081008-15; (translucent) atp6v1f<hi1988Tg/hi1988Tg> ZDB-PUB-081008-15; (increased size) atp6v1f<hi1988Tg/hi1988Tg> ZDB-PUB-081008-15
- hoxa13a: (disorganized) WT + MO1-hoxa13a ZDB-PUB-090227-5
- spe: (spatial pattern) spe<tq213a/tq213a> ZDB-PUB-970210-32; (decreased pigmentation) spe<tq213a/tq213a> ZDB-PUB-970210-32; (degenerate) spe<tq213a/tq213a> ZDB-PUB-970210-32; 3 more
- polr1a: (quality) polr1a<sa1376/sa1376> (TL) ZDB-PUB-120207-1
- unm_m106: (irregular spatial pattern) unm_m106<m106> (AB) ZDB-PUB-060503-2
- van: (quality) van<ty6d/ty6d> ZDB-PUB-060503-2
- galcb: (decreased amount) AB + MO1-galcb ZDB-PUB-201002-220
- tjp1a: (morphology) tjp1a<tnh009b/tnh009b> (TU) ZDB-PUB-150429-6; (decreased amount) tjp1a<tnh009b/tnh009b> (TU) ZDB-PUB-150429-6
- dmxl2: (decreased amount) dmxl2<t21192/t21192> ZDB-PUB-140513-29; (decreased amount) WT + MO1-dmxl2 + MO1-tp53 ZDB-PUB-140513-29
- unm_m398: (intensity) unm_m398<m398> (AB) ZDB-PUB-060503-2
- tin: (decreased pigmentation) tin<tq266a/+> ZDB-PUB-970210-32; (decreased pigmentation) tin<tq266a/tq266a> ZDB-PUB-970210-32; (decreased size) tin<tq266a/tq266a> ZDB-PUB-970210-32; 8 more
- exi: (quality) exi<m716> (AB) ZDB-PUB-060503-2
- fuh: (area) fuh<tf244x> (TU) ZDB-PUB-060503-2
- pew: (intensity) pew<tm79b> ZDB-PUB-060503-2; (decreased pigmentation) pew<tm79b/tm79b> ZDB-PUB-970210-32; (unpigmented) pew<tm79b/tm79b> ZDB-PUB-970210-32
- unm_tc249b: (quality) unm_tc249b<tc249b> ZDB-PUB-060503-2; (degenerate) unm_tc249b<tc249b/tc249b> ZDB-PUB-970210-32; (decreased pigmentation) unm_tc249b<tc249b/tc249b> ZDB-PUB-970210-32; 3 more
- tspan36: (confluent with xanthophore) tspan36<wpr21e1/wpr21e1> ZDB-PUB-140513-142; (irregular spatial pattern) tspan36<wpr21e1/+> ZDB-PUB-080218-7
- unm_t30295: (discolored) unm_t30295<t30295> (TU) ZDB-PUB-060606-1
- zwa: (melanosome spatial pattern) zwa<tj213/tj213> ZDB-PUB-970210-32; (area) zwa<tp93> ZDB-PUB-060503-2; (melanosome spatial pattern) zwa<tp93/tp93> ZDB-PUB-970210-32; 1 more
- brs: (decreased amount) brs<b2/b2> (AB) ZDB-PUB-041130-5; (quality) brs<b2> (AB) ZDB-PUB-060503-2
- ham: (irregular spatial pattern) ham<te296c/te296c> ZDB-PUB-060503-2
- bch: (decreased pigmentation) bch<ti282b/ti282b> ZDB-PUB-970210-32; (morphology) bch<ti282b/ti282b> ZDB-PUB-060503-2; (intensity) bch<ti282b/ti282b> ZDB-PUB-060503-2; 3 more
- ltk: (decreased amount) ltk<j9s1/j9s1> ZDB-PUB-080331-9; (cell death increased process quality) ltk<j9s1/j9s1> ZDB-PUB-130709-8
- ase: (irregular spatial pattern) ase<tt269> ZDB-PUB-060503-2; (morphology) ase<tt269> ZDB-PUB-060503-2
- unm_m54: (intensity) unm_m54<m54> (INDO) ZDB-PUB-060503-2
- dfd: (size) dfd<tj241a/tj241a> ZDB-PUB-970210-32; (morphology) dfd<tj241a/tj241a> ZDB-PUB-060503-2; (low saturation) dfd<tj241a/tj241a> ZDB-PUB-970210-32; 5 more
- tyms: (quality) tyms<hi3510Tg> ZDB-PUB-060503-2
- gnat2: (morphology) gnat2<w21/w21> (AB) ZDB-PUB-060503-2
- unm_tm97c: (melanosome spatial pattern) unm_tm97c<tm97c/tm97c> ZDB-PUB-970210-32; (area) unm_tm97c<tm97c> ZDB-PUB-060503-2
- mib1: (irregular spatial pattern) mib1<ta52b/ta52b> ZDB-PUB-060503-2; (irregular spatial pattern) mib1<m178/m178> (AB) ZDB-PUB-060503-2; (irregular spatial pattern) mib1<m132/m132> (AB) ZDB-PUB-060503-2
- vps11: (broken) vps11<w66/w66> ZDB-PUB-130708-44; (morphology) vps11<w66/w66> ZDB-PUB-130708-44; (melanosome aggregated) vps11<w66/w66> ZDB-PUB-130708-44; 1 more
- unm_m460: (morphology) unm_m460<m460> (AB) ZDB-PUB-060503-2
- djm: (quality) djm<p26nb> ZDB-PUB-060503-2
- atp1a1a.1: (quality) atp1a1a.1<to273a/to273a> ZDB-PUB-060503-2; (morphology) atp1a1a.1<tu236/tu236> ZDB-PUB-970210-17; (quality) atp1a1a.1<m273/m273> (AB) ZDB-PUB-060503-2; 11 more
- unm_m261: (intensity) unm_m261<m261> (AB) ZDB-PUB-060503-2
- stim1a: (decreased amount) WT + MO1-stim1a ZDB-PUB-180110-1

Phenotype: melanocyte
A pigment cell derived from the neural crest. Contains melanin-filled pigment granules, which gives a brown to black appearance.
Identifier: ZFA:0009091
Synonyms: melanophore
Parent terms: is a anatomical entity; is a pigment cell; part of integument; part of iris melanophore layer
